H3K4me1_CD4+ CD25- CD45RO+ Memory Primary Cells
Homo sapiens, Harmonizome dataset Roadmap Epigenomics Histone Modification Site Profiles

Set type: histone modification site profile
Association: gene-histone modification site profile associations by modification of histone near gene in cell or tissue
Measurement: histone DNA-binding by ChIP-seq

Genes (2020):
ZNF765, TXLNA, COMMD2, C8G, ZNF284, RLN1, ZNF850, FUT8, GSS, MIR589, PIGV, LOC728392, PXMP4, HSPA2, GGT7, MTPN, LOC151174, ATF5, SRSF8, ACOT2, DCTN5, WSB1, PSMD12, PRKRIP1, PROCR,
TMEM141, UBA7, CLPTM1, THYN1, NRG2, PLEK2, KANK3, PPP1R13L, CLDND1, HACD3, RTN4IP1, ACYP2, TBCE, SPAG7, TMEM59L, KIZ, ERMAP, ERCC2, LINC02913, SMIM20, PRPF8, TADA1, MAP3K13, PIK3C2B, ART5,
LRRCC1, C22orf39, SGTA, MORF4L2, DHRS11, SARM1, BRMS1, ANKZF1, MFAP1, FAM167A, POLR3H, JAM3, IL3RA, NDUFAF1, MDM2, KCTD5, GPATCH4, TMEM191A, ZFYVE1, FIG4, FUNDC1, GPR15, MIR3680-1, MIR648, MIR92A1,
TRMT6, INO80B-WBP1, ZNF830, IL12A, MARCHF2, MCOLN1, APOBEC3C, TMEM258, ZNF670, RPAP2, GTF2H3, TLE6, LBR, CTTNBP2NL, TMEM255B, PDE1B, LHFPL6, IRAK1BP1, SNORD97, MMD, SH3RF2, COMMD4, GPER1, KDELR1, MCM8,
DLX1, ZNF614, EIF2B1, ALKBH4, ZNF441, SCARNA1, PEG10, MIR1915HG, RPP30, MRPS27, ZNF32, HSD17B14, OLFML2A, GPRC5B, GPI, SPC25, RPGRIP1L, TSSC4, LINC00852, NPAS1, ACADS, PRDX5, PIP5KL1, CCDC134, COL25A1,
ANKAR, SLC33A2, UBXN1, RAD21, SPTSSB, BNIP5, EPHA7, RPS6KA4, RACGAP1, CA13, YTHDF2, ZNF837, ANKRD35, MINDY2, MAP7, ZMYND15, MYO1C, ZNF57, DPAGT1, BHLHE41, C11orf91, C1R, ANTKMT, BCL10, DDIT4L,
CAMKK2, INTS4, ZNF75D, SUMF1, CROCC, MOV10, SAC3D1, KLF9, CCL27, ZNF875, ECPAS, C16orf46, PIGF, FAM50A, HLTF, CCDC169-SOHLH2, PMEL, AXDND1, POLR2I, TUFM, SNORA46, STRIP2, HAAO, RBM11, AIM2,
RAD54L, ANO10, PABPC1L, TMEM242, H2AX, RSPH1, HDDC2, TTC8, FDXR, AK7, RERG, CENPS, ZNF10, EVA1B, MIR4779, UBE2G1, STAG3, NFU1, COQ9, ZNF271P, NOP9, STK35, MIR4738, TMEM97, KRTAP16-1,
DNAJB12, AP1S1, PAPOLG, RNF138, LZTR1, FKBP11, CCDC83, MARCHF4, TFG, RNASEH2B, SFN, RNF40, DACT3, MAML2, CRPPA, ANGEL1, SGCE, TIMM13, MACIR, TMEM143, SNORD42A, UTP20, PLK4, VPS16, MAGOHB,
GJC3, ITPKC, C19orf25, SCAMP4, SCP2, ERLIN1, DIS3L, NEK4, BLOC1S5, SNORD22, MAGEF1, NOLC1, EDC4, THADA, GOSR1, DENND2C, CEP41, GDF11, PEX19, CC2D1B, HEXA-AS1, GPR135, CLCF1, CEP89, NUDT15,
ZNF146, FAABTP, DSCC1, MIR4757, SPATA32, SYVN1, TAF1A, RUSF1, ADPGK, EDN1, RAET1L, MIR3651, STX7, NFATC4, METAP1D, WRAP73, RUVBL1, CCT2, ZNF224, ZNF747, ZC3H4, LOC100130950, SAXO6, PTCD2, MIR19B1,
CXCL10, SMIM3, CECR3, POLR3B, SGSM1, TMCO4, TUFT1, TRAIP, LDAH, TOM1, ING3, ZNF473CR, WDR25, SYAP1, REC8, MIR301A, IQGAP3, CHD1L, STK3, ZNF263, PCOTH, MKS1, DCAKD, EML2, DNAJC27-AS1,
STK11IP, CENPF, KATNBL1, FA2H, ADAT3, AURKAP1, PHF8, SPRY4, GORASP2, DNAAF19, CD72, CSTPP1, TJAP1, PKMYT1, MCEMP1, SGK1, SLC25A16, SYNPO2, GBP6, ZNF155, TXNRD1, ELOF1, MRI1, LRRC23, COPRS,
TOR4A, NDUFC2, FZD2, BCAN, GRIA4, CBY1, LRP2, EXT2, KDF1, ERMN, PQBP1, LOC284798, FLJ30679, SF3B4, PI16, CDKN3, MRPL46, HYKK, H2BC17, RRP7A, DNAH3, AAAS, B4GALNT1, RASIP1, EZH1,
MIR4471, LOC645434, BAZ2A, HCK, DNAL4, SNORA51, BOLA3, AKAP10, ZNF772, IL6, ARL10, SPHAR, SELENOM, TPI1, NMNAT1, DTD2, RPP38, ZNF283, PSMC1, GTPBP10, GPC2, CORO1C, GCSH, TRAPPC2B, SNUPN,
ENPP5, ADCK5, AMPD2, AOX1, ACER3, DOK1, CMTM3, MIR3148, DHX40, UQCR10, METTL2B, ANKRD26, DPP3, LRRC56, GOT1, CDC42, ARHGEF37, LRRC47, SLC38A6, ZEB2-AS1, MCRS1, TOPORS, BEX4, CLMP, TMEM219,
URB1-DT, CHD9, SLC18B1, LOC100507600, CENPW, NEK3, SNHG11, NUDT16, CCDC171, ALG10, ARC, EFTUD2, ADSS2, RFC3, TLL2, TBC1D25, MAN2B2, STX2, MRPS16, MIR3609, PRDX1, GNPAT, EXOSC10, SYTL2, GTSE1-DT,
C20orf96, CBR3, PDHB, PARS2, LRRC20, PTBP2, SYNGR4, TOMM20L, RBM19, LINC02877, ZNF823, PRPS1, SNORA4, BBS1, SMIM26, JTB, LGALS9, CCDC61, CFAP36, CIAO2B, NUDT6, MIA2, NEIL2, ZNF165, RAD54B,
POLR2F, PARPBP, ZNF726, ATP1B2, S1PR5, CSTF2, SOAT2, ENHO, HES5, CHCHD5, TELO2, BRMS1L, ATXN2, ARL14EP, IQCK, BCL2L15, ITGA1, ZNF436, C3orf62, CH25H, C9orf40, CDK18, SPAG16, ALS2CL, AMN1,
MTX1, LOC729609, MRPL38, ZNF579, STYK1, ITFG2, SLC26A4, ACP2, LUZP6, PPP2CB, NDUFC2-KCTD14, GJA3, TPBG, KXD1, ADAM10, EIF4E, ARSJ, HDAC11, TMEM45A, VTRNA2-1, CD80, NUDT7, KDM6B, ZMPSTE24, SKAP1,
TLR10, EPG5, ID1, FAM53C, ATP1A1-AS1, FERRY3, RPL7L1, LRWD1, BMS1P4, KCNN1, SH2B2, PRELID3A, ARRDC3, SEC14L5, ZNF133, WAS, TRIP6, POLR1G, TRIM2, MANSC1, BST2, SLC1A3, TMEM220, ALG8, WDR41,
SLC67A1-AS, UQCRQ, RNF216, ANAPC15, PPP1R42, HS1BP3, CCDC13, PPM1F, SMARCD3, EFNA1, PHLDB3, CFAP65, NR1H3, FBXO16, TFEB, TBL1X, MIR330, RNF145, NIP7, ZNF17, CD320, ZSCAN31, SPRY1, GAL3ST4, JOSD2,
NBL1, TRPV3, STARD10, EPB41L5, GRIN2D, IRGM, VPS37C, LYRM2, COL6A1, VNN2, FCHSD1, PRPSAP2, STARD5, TRIM62, ARHGAP22, SERF2-C15ORF63, ECE2, ZNF619, MIDN, PPM1E, SKA1, TIMCC, HSPBP1, CROT, DNAJC22,
RCN3, CAPS2, CATSPERZ, NME3, VPS33A, KIAA0040, SPINT2, ZNF324B, MCM3, DUSP2, HCG4, CLEC12A, CNPY2, CIAPIN1, H2BC5, LMBRD1, LMBR1L, ZNF682, RPL39L, SPAG8, RAB14, USE1, CDK7, B3GALT2, MTFP1,
NBR2, MIR3610, RFESD, ALKBH3, ST20-AS1, ENTPD7, KPTN, NPBWR1, SNORD18B, PIK3R6, NANS, GOT2, C19orf44, TLR3, TOR2A, DLL3, SPC24, APOBEC4, ZNF582, LOC100505658, RBM45, QARS, SERTAD1, C1RL, RHEBL1,
EXO1, DUSP6, KCTD18, KPNA2, ITGB4, LIPG, SFT2D3, HAS3, ALKBH1, UBL5, CPAP, ZNF491, TMEM91, TAF2, F2RL1, AGMAT, TIMM17B, ZSCAN23, NDUFB5, GAR1, CASP10, RPS2P32, DIAPH3, BRD1, DNAAF3,
PDE12, RCN1, PGRMC2, ZDHHC12, TEKT1, MYH7B, COX17, LRRC40, HILPDA, TOX2, RBL2, FDXACB1, SLC22A5, C5orf52, TMEM25, KDM5C, FBXO41, DPY30, FHIP2B, BLM, FTL, HAVCR2, CCNB1IP1, APBB3, ANGPTL5,
RFC4, RASAL3, RNF25, RNASEH1, UNC13D, CCNL1, NPY, IFI16, LXN, SDHAF4, ELFN2, RAB39A, TNIP3, USH1G, MIR4710, CENPS-CORT, ZNF354C, ZNF223, JPT1, DENND4B, BAZ2B, SNORD89, NPY1R, MRPS21, DNAJC28,
WDR11, HMSD, HOXB13, MOB1B, COQ8B, TARBP1, PEX16, CDC20, TMSB15A, UEVLD, KCNH1, LOC389705, WBP2NL, ZNF826P, SPG21, MAPK1IP1L, MICALL2, GAS6, RAB4B, HERPUD1, CNRIP1, ZNF221, CCDC62, PET100, IFT70A,
VPS25, CARMIL1, LMTK3, LRRC1, GSTM3, SLFN12, PALB2, ARSA, SHCBP1, UNC13B, TMEM121, TYW2, FBXL3, DMC1, APEX1, TUBG2, EXOSC1, POMT1, POU2AF1, STK36, ARMC3, RXRG, HENMT1, FIBP, TAX1BP1,
CDK2AP1, SLC32A1, ZBTB8B, NATD1, CCDC34, BRF2, DPH2, MIR378D2, KIF18B, LINC00173, LINC00574, TMEM106A, ALG3, SARS2, LINC00426, TAMM41, GSTM2, ACSM3, ZFP69B, MBNL2, MIR9-1, CD7, STUM, CDK4, PEPD,
SNAI1, ARB2A, CABLES1, TAF6L, TSPAN15, AK9, MIR4646, CLDN22, CATSPERE, MAP4, HNRNPM, TRMT1, C5orf63, MSANTD3, SLC35F2, NEFM, PNPLA6, TOPBP1, JHY, NOP53, TNFSF10, PSMD13, ZNF287, PIAS1, MORN2,
TSEN2, NUDT17, SLC5A5, SELENOK, JUP, LOC642846, LZIC, BMF, ASPH, SMC1B, AGAP11, MEX3A, CNR2, LRTOMT, LLGL1, EFCAB6, CCRL2, FAM133B, ERBB2, BPHL, PRDM12, TRMT112, PDE7B, MRPL47, LINC01963,
SPNS3, MIR20A, C2orf42, ZNF808, ELF1, TUBB3, SYT6, FRAS1, MIR1470, CIMAP3, MSH2, NDUFV1, CFAP70, CALM1, MC1R, POLR1C, TWNK, SNX18, DPYSL5, ZNF391, SNRNP70, CHFR, RNF26, SYT5, PICK1,
DEPDC1B, PANK1, GSTT1, ZNF599, HMX2, FADS1, ZDHHC16, ANKMY1, INTS15, EPHA3, CPED1, NME1-NME2, TNFSF13B, ERCC3, SLC35A4, LSG1, ZNF518A, ZNF222, MT1DP, SRGAP1, NUP93, ARMC9, HCG11, TMEM101, EBNA1BP2,
BCKDK, ZNF688, SLC67A2, GAS2L3, PTGER3, THG1L, ALG6, SNORD80, SELENON, MTHFD2, SIRAL1, RAMP2, TAF13, UBE2D4, DRC2, SUOX, TNFRSF1A, MTFR2, GCA, ABCE1, TMEM176B, MCC, PPIF, SNORD21, LIPT2,
NAPB, NUDC, TMCO6, KTI12, FYTTD1, EXD2, P2RX1, GDAP1, CIDECP1, NEU1, FEN1, SSTR2, SCIN, TMEM216, ALDOC, SIX4, GTF2F2, CLDN7, ALDH1A1, H2BC9, METTL27, HCG25, TGFB3, ALOXE3, SRSF11,
POLDIP2, PHB1, ZNF34, RTN3, TTC12, ITGA2, LOC100270804, FBXO47, ORC4, USP2, NOS1AP, PYROXD2, DVL2, SLC35G1, RASAL1, SERINC4, SNORA84, CCNB2, GPAM, NSL1, SAMHD1, LOC153684, ZNRF1, PLEKHH1, RPP25,
MIR4518, DAPK2, DCTPP1, TIMM10, ZC3H10, ARFIP2, TLR9, RAMAC, RAB3C, MAPRE3, ZNF16, PPP2R5B, SLC2A3, SASH1, PTGER1, ERBB3, ARFGEF2, HPSE, NAGLU, AK3, NBPF1, MIR3913-2, NOP2, MLXIPL, HVCN1,
NDUFB10, ZNF763, VIRMA, PORCN, FBXW9, ZNF879, ZNF846, FAM241B, EGLN3, COG8, DAB2, RNF7, DUSP26, PELO, FOXJ3, HEMK2, NPL, CYP2S1, ZNF71, SLC46A1, VPS11, MBD2, KIF19, COQ3, FAM221A,
TERC, DEPDC7, NUMBL, RIPK3, C15orf40, CHLSN, UQCC1, COPG1, NMB, TLR1, NONO, ALG14, POP1, ADO, SETD1A, IFRD1, SLC35A3, FKBP2, CYP20A1, ZNF527, PERP, TRAF6, PDCD5, EMC4, GRWD1,
MADD, CRACR2B, ZNF749, MIR4633, LCA5, OXCT1, TNFRSF8, ZNF585A, SLC39A3, ZNF429, SLC35E4, METTL2A, ZSCAN32, HEXA, ZWINT, PRP4K, CFAP20DC, ZFPL1, AOAH, GAS2L1, VKORC1, ZNF561, SNX32, H3C11, SRF,
H2BC3, ZNF204P, RNF39, ZNF438, ENDOV, PRKCSH, SMYD5, ZNF256, MRPL43, RAB4B-EGLN2, PPIH, MICAL2, SPNS1, ERCC4, COA4, CENPH, ACTRT3, HIBADH, ERCC6, ZBTB40, OPN3, NUDT18, SLC9B1, PCGF3, MRPL58,
RNLS, RNF130, ZNF174, CD68, ERGIC3, KAZALD1, NES, SLC35D4, ZNF77, AGBL3, PIANP, MIS18A, PGAP3, ADAR, CENPV, HMBS, VPS35L, TRIM3, SEMA4B, FMO4, NDFIP2, FKBP3, TSHR, RIDA, ANAPC10,
SNORD139, STX3, TBCB, LENG9, GREM2, AQP11, SIX3, FBXO34, MRPL4, CXXC4, MRPS11, LRRN3, CDK5RAP3, CDCA3, GDPD1, ARIH2OS, TIPIN, SNORA70, NDEL1, PGBD1, ABHD12, LOC100129931, SLC2A12, ZNF354B, ZNF230,
FGF5, TEX9, HYI, SBNO2, POMGNT2, MAPK6, NEUROG3, TRMT61A, S100A9, DLG4, ZNF45, NME9, CCND2, CTSO, ABHD6, PRDX3, TNNC1, ALKBH6, CIP2A, TOP1MT, COPZ1, ANTXR1, TPCN2, INTS14, PPP1R3C,
SVBP, ABCD4, DPH5, ZNF559-ZNF177, DDI2, CCDC180, PDCD7, TBC1D2B, DNAJC1, FGFBP3, CEP162, TMEM176A, TRAK1, FMR1-AS1, BTN2A3P, RBMS2, SHMT1, DRG2, ZNF132, PABPN1, FASTKD2, GCNT1, CPSF1, ISLR2, RMDN1,
YJU2, PCDH1, AMDHD1, ASB8, TSPAN3, GSPT1, ELOVL5, MTHFD1L, MIR626, CDC42EP2, TMEM232, BRCA1, EPHA2, DUS3L, MLST8, NIBAN3, QRSL1, ZNF559, FKBP7, DMWD, RUNDC3A, DHRS4, UBE2E3, CRTC2, H4C16,
LOC339529, RNF43, CNTD1, FAM151B, LMNB2, DDX39B, ZNF681, SAMSN1, SLCO4C1, SELENOH, CCDC7, CDC25B, MTIF2, IQSEC1, KRABD1, NMUR1, UQCRB, EIF2AK2, ERRFI1, KIF20B, OPA3, CPXM1, AGBL2, LOC339874, PAQR8,
MPG, IMPDH2, CDKN2B, ZNF382, TAF5, TRAPPC14, PINX1, SKAP2, CRIPT, ELOVL3, CDK20, PAFAH1B2, PARP10, SDR42E1, DYNC2LI1, CNOT9, ZNF70, TMEM53, PRR5-ARHGAP8, SNORD37, MGMT, FAM219A, ATG9A, RRM2, TLR2,
ZFP69, GUSB, PITX3, KREMEN2, FNDC4, CLEC7A, UFM1, DHRS7B, NGDN, H6PD, FBXO28, ZBED8, PSMG4, ZSCAN22, ARHGEF40, MAP3K7, MT1X, CFLAR-AS1, KLHDC9, NIBAN2, OSGEP, ZNF529, CDC16, EDARADD, FAM219B,
LOC100130093, ACY1, MIR148A, USP40, NR4A3, MAPK11, VGLL4, SPTBN5, PRPF31, TATDN3, CD81, MCM10, JAZF1, USP47, MUC1, CSRP2, TUBGCP4, LINC02381, ZBTB14, JMJD1C, TXLNG, PDGFRL, AFMID, UMODL1, PUS3,
NSFL1C, EIPR1, OSBPL8, PGPEP1, MIR611, FEM1C, RPL23AP82, MIR3649, CWC25, XPR1, LTC4S, CALCOCO1, CHIC1, DNAI7, LOC730101, OR10P1, TMEM67, YEATS4, RIBC2, CES2, LOC728024, TIGIT, CD5, ZKSCAN4, DIXDC1,
SNORD87, SEPTIN3, GTF2F1, SLC68A1, COMMD1, CHGB, PARP11, RPUSD4, JADE1, ZNF35, AOPEP, BLTP1, OAZ3, TMEM161B, FXR1, SYMPK, ZNF530, CHN1, ZNF260, RNF32-DT, TTLL7, RBPJ, RSPH4A, RAB21, BBS2,
SLC25A27, ATXN7L2, FSD1, DYRK3, TEDC2, TOMM22, RDH13, MSRB1, CDK2, IDH3B, BCAP29, WDR18, CNP, PRSS22, LARS2, FHIP2A, CDC5L, RNU11, ZFAND2B, MAT2B, KMO, DHDH, LINC00467, ELMO1, ULK3,
CORO1B, ZNF440, ADAMTS7, LYRM9, IFNAR2, LINC01011, THOC5, SNORD45B, ZNF345, KLHL7, POP4, ADAMTS17, THAP3, MIR365A, MALAT1, FANCD2, TM9SF2, PXK, URGCP, JAM2, PPFIBP1, IVD, MICU1, LOC283335, SERPINB8,
SH3BGR, ABAT, CIDEB, MRPS15, TMED1, ZNF234, FAM177A1, SMARCD1, H2AC8, CLPB, SLC2A1, LOC100499484, CCDC43, RFX5, SOX4, KLHL24, TCTN3, RPS27A, SLC39A1, FAM162A, ANKEF1, DLK2, SNORD58C, RPL27, ECHDC3,
LGI3, ATP2C1, GBP1P1, FUZ, DUSP15, HOPX, ZNF521, PRRC1, CCDC110, SEC24A, GGA3, LOC100507346, FDPS, CLYBL, ZNF652, BLOC1S5-TXNDC5, MBIP, SERF2, MTHFD2L, DNAJC27, SPEF2, CDC25C, PTPA, ZNF235, CEP76,
DLGAP5, H4C8, LRFN3, FXYD7, ZNF700, GEMIN6, PLAAT5, VMA12, SNAP25, SRP14, PHACTR4, CCDC149, PPP6R2, MRPS12, GNMT, PDE5A, AFG2A, FDX2, ELK4, ZCCHC4, RAET1G, ZNF670-ZNF695, GHDC, COQ8A, SELL,
CCDC169, MRPL3, PLEKHG4, C17orf100, ODAD3, HEY2, VEGFA, DBF4B, ING4, COPS7A, SNORA6, SLAMF8, ABRAXAS1, SNAP23, SLC12A9, SLC30A3, TMOD1, EIF3D, APEH, MYRF, SPAG5-AS1, NAXE, SIRT3, ARFGEF3, SLIRP,
VWA3B, PCED1A, GRIN2C, COLGALT2, ACADM, ERAL1, TMEM205, ST6GALNAC1, LOC100506178, RCC2, ZC3H11A, DHX36, CTH, TFPT, ACHE, MRPL11, KLHL27, CFAP43, PPP1R3B, CALR3, LOC554206, LMO1, LRRC61, DMBT1, SNORD1A,
ZC2HC1A, FBXO10, SCRN2, CCDC181, ATL3, HAGHL, CCDC39, GMPPB, MIR19A, CCDC163, WHAMM, LOC100505622, MVB12A, ANKRD18DP, UBE2C, MIR3199-1, H4C1, LINC00312, CFAP251, THEMIS2, MISO1, MLF1, EHHADH, CCNP, RND1,
GPR3, ABCG4, INO80B, SNORD46, IRAK2, PIK3C2A, CAB39, CFH, SPA17, LOC100506388, MRPL55, MSN, CCPG1, CSF2RA, VTRNA1-1, NOL6, CACNB4, CC2D2A, ASCL4, TMEM86A, ARL8B, ESPL1, EPB41L2, CLNS1A, DBT,
GPR34, SPRYD3, ZNF525, BAZ1A, USP37, YIPF4, CRLF2, MTRF1, PICALM, FUT4, RABEP1, CRAT, ARSB, MRPL45, ASNSD1, SMARCAL1, SLC35G2, CLDN11, SORD, STX4, ZNF121, WDR19, LRRC34, SCARNA9L, TTK,
LSM11, LINC01600, FUCA2, PA2G4, DDX52, FTO, SLC13A3, IPO8, NRGN, TCN2, FLJ42393, ZPBP, ATP13A2, PCNX2, FAM124B, TRMT13, ATP2B4, BNIP3L, NAGPA, SNORA7B, DLL4, COQ7, MRPL9, HNRNPUL1, BOLA3-DT,
TCTN2, MIR4648, MYBL2, LRRC70, TYK2, C12orf56, CUL2, ALG1, KLHL35, ODAD4, YIPF1, TPPP3, NIT2, COQ2, CXCR1, RDM1, AIFM2, GGN, TASP1, ZNF610, SLC38A9, IGSF9, ANKLE1, AUH, MFN2,
SETD7, SNORD24, ZNF252P-AS1, ZKSCAN7, ANKRD31, CWF19L1, ICAM1, C22orf23, CAPN5, CA5B, MIR9-2, ANAPC1, SLC2A4, HPDL, MIR4257, LINC00336, LINC00471, RPS6KA2, PIGW, TLR5, ZNF532, HSCB, BCKDHB, MTHFD1, ZNF181,
PGCKA1, BACE1, INPP4A, RHOBTB3, SDE2, SMIM5, STPG2, OGFOD2, REEP2, ULBP1, FER, GSN, TP53TG1, FIGNL1, MARCKS, TLR6, KIF14, ALAD, IGSF3, KIAA1143, NME1, GFRA2, ZBTB45, LNPK, SUN5,
GLDC, NEK8, CTTN, CHMP4A, FAM131C, RRAGB, MRPS23, FMO5, ZNF684, RANBP2, TTLL1, RTL6, SCARNA16, KATNAL2, SLC35E3, ELAPOR1, WHRN, HK3, CLECL1, HSD17B12, DDX19A, NMT1, LIMK2, JMJD4, SLC17A7,
ZNF266, CIITA, SPINK2, SGF29, TMEM128, RRN3P2, CHRNA5, ZNF549, FIP1L1, CZIB, WDR35, NT5C3B, ST6GALNAC6, ZNF416, SNCA, EFNA4, HMGCL, SPMIP4, URB1, MMRN1, PLTP, FRMD8, CYSTM1, PJA1, ELL3,
H2AC17, KRTCAP2, INO80E, RNASEL, ZNF621, LOC100505715, CRIP3, RARS1, MAPK8IP1, MICOS13, TDRD3, FOXRED2, MYADM, PCGF6, NICN1, DGCR8, LSR, FGF22, UBE4B, ATP6V1G1, DYNC2I2, CCT6B, CHMP2A, ACADVL, SIRAL2,
TP63, ZNF547, TAF4B, C5orf24, MRPL28, POC5, EEF2K, PIGB, INTU, CIAO3, ZNF605, WARS2, NQO1, RBM8A, MAN2A2, ZNF704, CINP, SERPINH1, HOMER1, DOK4, TBPL1, SFXN4, UBA2, CDR2L, EFNB3,
CYB561D2, CPLANE2, NSUN4, RABIF, CFAP299, CCDC150, BCO2, FOSL1, POLR1E, MAB21L1, KLHDC8B, BLVRB, UBXN8, ZBTB47, SPICE1, STX17, AP5Z1, PRR19, NOL3, STARD3, EP400P1, DRC9, CCR3, CENPM, CRY2,
FAM32A, OSCP1, MLF2, RAP1GAP, MIR31HG, ZNF701, TRMT5, GATB, DYNLRB2, CTPS1, HIRIP3, ZNF576, SCAND1, YIPF3, PACSIN3, PAAF1, SRGAP3, LOC440461, DNAL1, GGCT, SLC27A4, TK1, FLJ42351, NUP214, TMEM14C,
MIR550A1, DERL3, POLL, B9D2, VAMP5, ZNF23, PIP4K2B, GNG4, ZNF594, HSP90AB4P, RIIAD1, CD302, SOX30, ZNF593, HERC6, GBP1, IMMT, GPHN, ZNF546, PYDC1, MSS51, HAND2-AS1, MIR3913-1, STAP1, THNSL1,
ATP5MG, ALDH4A1, C1QL4, FCGRT, PIGM, PNKP, ZNF331, TMEM161A, MECOM, DNMBP, MIPEP, TLE3, SIL1, PEAK3, CIMIP6, LOC155060, COA3, GSTM4, GLMP, SCPEP1, COL19A1, H4C2, SNORD65, SMUG1, DPCD,
OLA1, HDHD3, C12orf75, ARG2, ZNF451, LOC100288974, HPN, PSRC1, LYPLA2, HROB, MRPL15, ZNF484, MAK, KRT10-AS1, IFT70B, CLUL1, STIL, ACAD8, FNDC11, MEF2B, FAM111B, FN1, ACKR3, HNRNPA1L2, PHOSPHO2-KLHL23,
SNX15, LOC728084, NEK5, TRIM46, SHISA4, UQCRFS1, NDUFB6, ZFP3, WDSUB1, DHX35, SOWAHA, TSHZ1, ZFR, FUT7, FRMPD1, FAM131A, ZSCAN9, COPS3, GLS2, ADIPOR2, DHX57, ATP5F1B, CFAP276, ZNF653, DCAF4,
LOC100270746, AUNIP, KDELR2, ZNF572, PEX11G, PSEN1, MIR2682, SLC26A5, KCTD11, BSCL2, KIF15, ZNF878, FASTK, EPGN, MRGPRX2, BCAT2, PCTP, FHIT, SPAG5, MIR3185, ZNF501, PM20D1, C12orf43, UCP1, POLQ,
CYP39A1, SPATC1L, QSOX1, TMEM63C, TRAPPC9, RNF32, ZNF385A, CIT, LOC285626, C1orf53, RGCC, DLEC1, ZBED8L, IFI44, PHOSPHO2, WARS1, LOC643387, LOC100294362, STOML1, MAP10, GRN, USHBP1, ATP1A1, SLC4A8, LSM10,
PPIEL, SNAI2, DTX3, MIR4799, TIMP1, LINC00652, NEURL3, GSTO1, CRABP2, NFKBIZ, ZNF252P, RPS15, USP18, PMEPA1, DYSF, RBIS, APOL6, ABCB7, GIPC2, CLINT1
